# increased histone H3-K9 methylation at centromere during vegetative growth

Organism: Schizosaccharomyces pombe
Source: PomBase single-locus phenotype annotations

A cellular process phenotype observed in the vegetative growth phase of the life cycle in which methylation of lysine at position 9 of histone H3 in centromeric regions occurs to a greater extent than normal.

Genes whose perturbation gives this phenotype (2):
- rhp6 (ubiquitin-conjugating enzyme E2 2): rhp6delta (deletion, Co-immunoprecipitation experiment) PMID:12417737
- ubc15 (ubiquitin-conjugating enzyme Ubc15): ubc15delta (deletion, Co-immunoprecipitation experiment) PMID:12417737

Further genes annotated to more specific terms (1):
cnp1

Identifier: FYPO:0005066
Synonyms: increased histone H3 K9 methylation at centromere during vegetative growth; increased histone H3-K9 methylation at centromeric region during vegetative growth; increased histone H3K9 methylation at centromere during vegetative growth; increased histone H3K9me at centromere during vegetative growth; increased histone lysine H3 K9 methylation at centromere during vegetative growth
Parent terms: is a increased histone H3-K9 methylation during vegetative growth; is a abnormal histone methylation at centromere during vegetative growth
Child terms with annotated genes: increased histone H3-K9 methylation at centromere central core during vegetative growth (1); increased histone H3-K9 monomethylation at centromere during vegetative growth (1)
